Set: Mouse Motor Cortex-cross-species cluster-Vip+ GABAergic Neuron 4
Species: Mus musculus
Database: Enrichr library Azimuth 2023
Set type: marker genes of a cell type
Resource: https://azimuth.hubmapconsortium.org/

Genes (9):
- Calb2 (calbindin 2)
- Ccser1 (coiled-coil serine rich 1)
- Crh (corticotropin releasing hormone)
- Gm39185 (predicted gene, 39185)
- Npas1 (neuronal PAS domain protein 1)
- Nrg3 (neuregulin 3)
- Stac (src homology three (SH3) and cysteine rich domain)
- Thsd7a (thrombospondin, type I, domain containing 7A)
- Thsd7b (thrombospondin, type I, domain containing 7B)
